# oxidoreductase activity, acting on the aldehyde or oxo group of donors, disulfide as acceptor

Organism: Danio rerio
Source: Gene Ontology annotations
Aspect: molecular function
Evidence codes: IEA electronic annotation

Catalysis of an oxidation-reduction (redox) reaction in which an aldehyde or ketone (oxo) group acts as a hydrogen or electron donor and reduces a disulfide.

Genes annotated directly: enables, IEA (6):
- ogdha (oxoglutarate dehydrogenase a)
- ogdhb (oxoglutarate dehydrogenase b)
- ogdhl (oxoglutarate dehydrogenase L)
- dhtkd1 (dehydrogenase E1 and transketolase domain containing 1)
- pdha1b (pyruvate dehydrogenase E1 subunit alpha 1b)
- pdha1a (pyruvate dehydrogenase E1 subunit alpha 1a)

Identifier: GO:0016624
Synonyms: oxidoreductase activity, acting on the aldehyde or oxo group of donors, disulphide as acceptor
Parent terms: is a oxidoreductase activity, acting on the aldehyde or oxo group of donors
Child terms with annotated genes: oxoglutarate dehydrogenase (succinyl-transferring) activity (3); pyruvate dehydrogenase (acetyl-transferring) activity (2); 2-oxoadipate dehydrogenase activity (1)
